Organism: Mus musculus
Source: miEAA, GO Annotations indirect mature

microRNAs (34):
mmu-let-7e-5p, mmu-miR-1187, mmu-miR-1195, mmu-miR-124-3p, mmu-miR-135a-5p, mmu-miR-135b-5p, mmu-miR-149-5p, mmu-miR-15a-5p, mmu-miR-181a-5p, mmu-miR-1927, mmu-miR-223-3p, mmu-miR-24-3p, mmu-miR-297a-5p, mmu-miR-3074-5p, mmu-miR-3089-5p, mmu-miR-3102-5p, mmu-miR-3470a, mmu-miR-3473c, mmu-miR-3473d, mmu-miR-362-5p, mmu-miR-466a-5p, mmu-miR-466d-5p, mmu-miR-466e-5p, mmu-miR-466i-5p, mmu-miR-466k,
mmu-miR-466l-5p, mmu-miR-466p-5p, mmu-miR-5135, mmu-miR-541-5p, mmu-miR-674-5p, mmu-miR-691, mmu-miR-7b-5p, mmu-miR-804, mmu-miR-9-5p

microRNA set: palmitoyl-CoA 9-desaturase activity (GO:0032896)
